Relations of Homo sapiens GPX8 in curated interaction databases, through Pathway Commons

GPX8 interacts with A4GNT (BioGRID) [PMID 33961781]; ADIPOR2 (BioGRID) [PMID 35993436]; AGTRAP (IntAct/BioGRID) [PMID 32296183]; AIG1 (IntAct/BioGRID) [PMID 32296183]; ALG8 (IntAct/BioGRID) [PMID 32296183]; APOC3 (IntAct/BioGRID) [PMID 32296183]; APOD (IntAct/BioGRID) [PMID 32296183]; APOM (BioGRID) [PMID 33961781]; AQP1 (IntAct/BioGRID) [PMID 32296183]; AQP2 (IntAct/BioGRID) [PMID 32296183]; AQP3 (IntAct/BioGRID) [PMID 32296183]; ASGR1 (IntAct/BioGRID) [PMID 32296183]; ASPH (IntAct/BioGRID) [PMID 32296183]; ATP2A3 (BioGRID) [PMID 33961781]; B3GAT3 (BioGRID) [PMID 33961781]; BCL2L2 (IntAct/BioGRID) [PMID 32296183]; BCL2L2-PABPN1 (IntAct/BioGRID) [PMID 32296183]; BET1 (IntAct/BioGRID) [PMID 32296183]; BIK (IntAct/BioGRID) [PMID 32296183]; BMP10 (IntAct/BioGRID) [PMID 32296183]; BNIP2 (IntAct/BioGRID) [PMID 32296183]; BRICD5 (BioGRID) [PMID 33961781]; BTN2A2 (IntAct/BioGRID) [PMID 32296183]; BTNL2 (BioGRID) [PMID 33961781]; C14orf180 (IntAct/BioGRID) [PMID 32296183].
GPX8 interacts with C1GALT1 (BioGRID) [PMID 32296183]; CACNG1 (IntAct/BioGRID) [PMID 32296183]; CANX (BioGRID) [PMID 35271311]; CCDC47 (BioGRID) [PMID 35271311]; CCNF (BioGRID) [PMID 36114006]; CD1A (BioGRID) [PMID 33961781]; CD302 (IntAct/BioGRID) [PMID 32296183]; CD3E (BioGRID) [PMID 33961781]; CD53 (IntAct/BioGRID) [PMID 32296183]; CD81 (IntAct/BioGRID) [PMID 32296183]; CDIPT (IntAct/BioGRID) [PMID 32296183]; CDS2 (IntAct/BioGRID) [PMID 32296183]; CENPH (BioGRID) [PMID 33961781]; CFC1 (BioGRID) [PMID 33961781]; CFHR5 (IntAct/BioGRID) [PMID 32296183]; CFTR (IntAct) [PMID 36012204]; CHRNA1 (BioGRID) [PMID 33961781]; CHRND (BioGRID) [PMID 33961781]; CHST1 (IntAct/BioGRID) [PMID 32296183]; CHST6 (IntAct/BioGRID) [PMID 28514442, 33961781]; CLDN19 (IntAct/BioGRID) [PMID 32296183]; CLDND1 (BioGRID) [PMID 33961781]; CLEC1A (IntAct/BioGRID) [PMID 32296183]; CLEC2A (IntAct/BioGRID) [PMID 32296183]; CLEC4E (BioGRID) [PMID 33961781].
GPX8 interacts with CMTM5 (IntAct/BioGRID) [PMID 32296183]; CNIH1 (IntAct/BioGRID) [PMID 32296183]; CNIH3 (IntAct/BioGRID) [PMID 32296183]; COL4A5 (IntAct/BioGRID) [PMID 32296183]; COL8A2 (BioGRID) [PMID 32296183]; CORIN (IntAct/BioGRID) [PMID 32296183]; CYB561 (IntAct/BioGRID) [PMID 32296183]; CYB561A3 (IntAct/BioGRID) [PMID 32296183]; CYB561D2 (IntAct/BioGRID) [PMID 32296183]; DHH (BioGRID) [PMID 33961781]; DNAJB6 (IntAct/BioGRID) [PMID 30021884]; DNAJC30 (IntAct/BioGRID) [PMID 32296183]; DOLK (IntAct/BioGRID) [PMID 32296183]; EDDM3B (IntAct/BioGRID) [PMID 32296183]; EFNA2 (BioGRID) [PMID 33961781]; EGLN3 (BioGRID) [PMID 26972000]; EMC2 (BioGRID) [PMID 27342126]; ERG28 (IntAct/BioGRID) [PMID 32296183]; ERO1A (BioGRID) [PMID 21215271]; EYA2 (BioGRID) [PMID 27432908]; FA2H (IntAct/BioGRID) [PMID 32296183]; FAM3C (IntAct/BioGRID) [PMID 32296183]; FAXDC2 (IntAct/BioGRID) [PMID 32296183]; FCER1A (BioGRID) [PMID 33961781]; FFAR1 (BioGRID) [PMID 33961781].
GPX8 interacts with GAPDHS (IntAct/BioGRID) [PMID 26186194, 28514442, 33961781]; GET3 (IntAct/BioGRID) [PMID 32296183]; GGH (BioGRID) [PMID 33961781]; GOSR2 (IntAct/BioGRID) [PMID 32296183]; GP9 (BioGRID) [PMID 33961781]; GPR101 (IntAct/BioGRID) [PMID 30021884]; GPR151 (IntAct/BioGRID) [PMID 32296183]; GPR37L1 (IntAct/BioGRID) [PMID 32296183]; GRINA (IntAct/BioGRID) [PMID 32296183]; GXYLT1 (BioGRID) [PMID 33961781]; GYPA (IntAct/BioGRID) [PMID 32296183]; HARS2 (BioGRID) [PMID 33961781]; HFE (BioGRID) [PMID 33961781]; HHATL (IntAct/BioGRID) [PMID 32296183]; HLA-C (BioGRID) [PMID 33961781]; HLA-DQA1 (BioGRID) [PMID 33961781]; HLA-G (BioGRID) [PMID 33961781]; HMOX2 (IntAct/BioGRID) [PMID 32296183]; HSCB (IntAct/BioGRID) [PMID 28380382]; HTR1B (BioGRID) [PMID 33961781]; HTR3A (IntAct/BioGRID) [PMID 28514442, 33961781]; IGFBP5 (IntAct/BioGRID) [PMID 32296183]; IL9R (BioGRID) [PMID 33961781]; INSIG2 (IntAct/BioGRID) [PMID 32296183]; ITFG1 (BioGRID) [PMID 25437307].
GPX8 interacts with ITM2C (BioGRID) [PMID 33961781]; KCNJ10 (BioGRID) [PMID 33961781]; KCNK16 (BioGRID) [PMID 33961781]; KIF14 (BioGRID) [PMID 31586073]; KIR2DL3 (IntAct/BioGRID) [PMID 32296183]; KLRB1 (BioGRID) [PMID 33961781]; KLRD1 (BioGRID) [PMID 33961781]; KLRG1 (IntAct/BioGRID) [PMID 32296183]; LAPTM4B (IntAct/BioGRID) [PMID 32296183]; LEPROTL1 (IntAct/BioGRID) [PMID 32296183]; LHFPL5 (IntAct/BioGRID) [PMID 32296183]; LIPG (BioGRID) [PMID 33961781]; LMBR1L (BioGRID) [PMID 31073040]; LNPEP (IntAct/BioGRID) [PMID 32296183]; LPAR2 (BioGRID) [PMID 33961781]; LPAR3 (IntAct/BioGRID) [PMID 32296183]; LRRC59 (BioGRID) [PMID 34079125]; MAD2L2 (IntAct/BioGRID) [PMID 29656893]; MAN2B2 (IntAct/BioGRID) [PMID 32296183]; MARCHF2 (IntAct/BioGRID) [PMID 32296183]; MARCHF5 (IntAct/BioGRID) [PMID 32296183]; MFAP4 (BioGRID) [PMID 33961781]; MFSD5 (IntAct/BioGRID) [PMID 32296183]; MFSD6 (IntAct/BioGRID) [PMID 32296183]; MGST2 (IntAct/BioGRID) [PMID 32296183].
GPX8 interacts with MGST3 (IntAct/BioGRID) [PMID 32296183]; MIP (IntAct/BioGRID) [PMID 32296183]; MMD (IntAct/BioGRID) [PMID 32296183]; MYADML2 (IntAct/BioGRID) [PMID 32296183]; MYC (BioGRID) [PMID 29467282]; NCAPD3 (IntAct) [PMID 29028794]; NEU1 (IntAct/BioGRID) [PMID 32296183]; NFKB1 (BioGRID) [PMID 27609421]; NINJ1 (IntAct/BioGRID) [PMID 32296183]; NIPAL3 (IntAct/BioGRID) [PMID 32296183]; NKG7 (IntAct/BioGRID) [PMID 32296183]; NPC1 (BioGRID) [PMID 33144569]; NRM (IntAct/BioGRID) [PMID 32296183]; OCLN (IntAct/BioGRID) [PMID 32296183]; OR1D4 (BioGRID) [PMID 33961781]; P2RY6 (IntAct/BioGRID) [PMID 30833792]; PAEP (IntAct/BioGRID) [PMID 32296183]; PAQR5 (IntAct/BioGRID) [PMID 32296183]; PAQR6 (IntAct/BioGRID) [PMID 32296183]; PGAP2 (IntAct/BioGRID) [PMID 32296183]; PGRMC1 (BioGRID) [PMID 35271311]; PLLP (IntAct/BioGRID) [PMID 32296183]; PLN (IntAct/BioGRID) [PMID 32296183]; PLP2 (IntAct/BioGRID) [PMID 32296183]; PLPP4 (IntAct/BioGRID) [PMID 32296183].
GPX8 interacts with PLPP6 (IntAct/BioGRID) [PMID 32296183]; PNLIPRP1 (IntAct/BioGRID) [PMID 32296183]; PRB1 (BioGRID) [PMID 32296183]; PRG2 (BioGRID) [PMID 33961781]; PRKAR1A (IntAct/BioGRID) [PMID 31980649]; PTCH1 (BioGRID) [PMID 33961781]; PTPRH (BioGRID) [PMID 28675297]; PTPRO (BioGRID) [PMID 27432908, 28675297]; RAMP3 (BioGRID) [PMID 33961781]; RBFA (IntAct/BioGRID) [PMID 32296183]; RND1 (IntAct/BioGRID) [PMID 32296183]; RNF4 (BioGRID) [PMID 29180619]; RTP2 (IntAct/BioGRID) [PMID 32296183]; SCARB2 (IntAct/BioGRID) [PMID 32296183]; SCARF1 (IntAct/BioGRID) [PMID 32296183]; SCD (IntAct/BioGRID) [PMID 32296183]; SDC3 (BioGRID) [PMID 28675297]; SDF2L1 (BioGRID) [PMID 33961781]; SEC22B (IntAct/BioGRID) [PMID 32296183]; SELENOK (IntAct/BioGRID) [PMID 32296183]; SERINC1 (IntAct/BioGRID) [PMID 32296183]; SERINC2 (BioGRID) [PMID 32296183]; SERP1 (IntAct/BioGRID) [PMID 32296183]; SERTM1 (IntAct/BioGRID) [PMID 32296183]; SFTPC (IntAct/BioGRID) [PMID 32296183, 33961781].
GPX8 interacts with SGMS2 (IntAct/BioGRID) [PMID 32296183]; SLC13A3 (IntAct/BioGRID) [PMID 32296183]; SLC1A1 (BioGRID) [PMID 33961781]; SLC22A9 (BioGRID) [PMID 33961781]; SLC30A3 (IntAct/BioGRID) [PMID 32296183]; SLC34A3 (IntAct/BioGRID) [PMID 32296183]; SLC35A1 (IntAct/BioGRID) [PMID 32296183]; SLC35B4 (IntAct/BioGRID) [PMID 32296183]; SLC39A12 (IntAct/BioGRID) [PMID 28514442]; SLC39A4 (BioGRID) [PMID 33961781]; SLC41A2 (IntAct/BioGRID) [PMID 32296183]; SMAGP (IntAct/BioGRID) [PMID 32296183]; SNORC (IntAct/BioGRID) [PMID 32296183]; SNX27 (BioGRID) [PMID 34315543]; SPPL2B (BioGRID) [PMID 33961781]; ST6GAL2 (IntAct/BioGRID) [PMID 32296183]; ST8SIA5 (BioGRID) [PMID 33961781]; STX3 (IntAct/BioGRID) [PMID 32296183]; STX8 (IntAct/BioGRID) [PMID 32296183]; SYT15 (IntAct/BioGRID) [PMID 32296183]; SYT15B (BioGRID) [PMID 32296183]; TF (IntAct/BioGRID) [PMID 32296183]; TGOLN2 (BioGRID) [PMID 35696571]; THBD (IntAct/BioGRID) [PMID 32296183]; TIMMDC1 (IntAct/BioGRID) [PMID 32296183].
GPX8 interacts with TM2D3 (BioGRID) [PMID 33961781]; TM4SF4 (IntAct/BioGRID) [PMID 32296183]; TMBIM6 (IntAct/BioGRID) [PMID 32296183]; TMED10 (BioGRID) [PMID 35271311]; TMEM106A (BioGRID) [PMID 33961781]; TMEM106B (BioGRID) [PMID 33545068]; TMEM107 (IntAct/BioGRID) [PMID 32296183]; TMEM109 (IntAct/BioGRID) [PMID 32296183]; TMEM120B (IntAct/BioGRID) [PMID 32296183]; TMEM128 (IntAct/BioGRID) [PMID 32296183]; TMEM14B (IntAct/BioGRID) [PMID 32296183]; TMEM19 (IntAct/BioGRID) [PMID 32296183]; TMEM218 (IntAct/BioGRID) [PMID 32296183]; TMEM229B (IntAct/BioGRID) [PMID 32296183]; TMEM243 (IntAct/BioGRID) [PMID 32296183]; TMEM254 (IntAct/BioGRID) [PMID 32296183]; TMEM42 (IntAct/BioGRID) [PMID 32296183]; TMEM50B (IntAct/BioGRID) [PMID 32296183]; TMEM60 (IntAct/BioGRID) [PMID 32296183]; TMEM86B (IntAct/BioGRID) [PMID 32296183]; TMEM97 (IntAct/BioGRID) [PMID 32296183]; TMPRSS4 (IntAct/BioGRID) [PMID 32296183]; TMUB2 (IntAct/BioGRID) [PMID 32296183]; TNFSF8 (BioGRID) [PMID 33961781]; TOR1AIP1 (BioGRID) [PMID 33961781].
GPX8 interacts with TRAM1L1 (IntAct/BioGRID) [PMID 32296183]; TSPAN18 (BioGRID) [PMID 33961781]; TSPAN33 (IntAct/BioGRID) [PMID 32296183]; UGT1A7 (BioGRID) [PMID 33961781]; UNC50 (IntAct/BioGRID) [PMID 32296183]; UNC93B1 (IntAct/BioGRID) [PMID 30833792]; UPK1B (IntAct/BioGRID) [PMID 32296183]; VAMP3 (IntAct/BioGRID) [PMID 32296183]; VAMP4 (IntAct/BioGRID) [PMID 32296183]; VAMP5 (IntAct/BioGRID) [PMID 30833792, 32296183]; VAPA (BioGRID) [PMID 35271311]; VKORC1L1 (IntAct/BioGRID) [PMID 32296183]; VSTM1 (IntAct/BioGRID) [PMID 32296183]; VTI1B (IntAct/BioGRID) [PMID 32296183]; YIF1A (IntAct/BioGRID) [PMID 32296183]; YIPF6 (IntAct/BioGRID) [PMID 32296183]; ZACN (BioGRID) [PMID 33961781]; ZDHHC22 (IntAct/BioGRID) [PMID 32296183].